Gene set: Inwardly rectifying K+ channels
Species: Homo sapiens
Database: Harmonizome dataset Reactome Pathways 2024
Link: https://reactome.org/PathwayBrowser/#/R-HSA-1296065
Set type: pathway
Association: protein-pathway associations from curated pathways
Measurement: association by literature curation

Genes (35):
KCNJ1, GNG7, GNG4, KCNJ10, GNG11, KCNJ4, GNG8, GABBR1, KCNJ2, GNG3, GNB3, GNB1, GNB5, GNGT2, GNG13, KCNJ16, GABBR2, ABCC9, KCNJ12, KCNJ6, KCNJ15, GNG12, KCNJ8, ABCC8, GNG10,
GNB2, KCNJ11, GNG5, GNG2, KCNJ14, KCNJ3, GNB4, KCNJ9, KCNJ5, GNGT1
